# regulation of ion transmembrane transporter activity

Organism: Homo sapiens
Source: miEAA, miRPathDB GO Biological process mature

microRNAs (3):
- hsa-miR-21-5p
- hsa-miR-451a
- hsa-miR-4710
